# ZNF570 (zinc finger protein 570)

Organism: Homo sapiens
Source: ChEA3 tissue library, prostate
Content: genes co-expressed with the factor in samples of this tissue

Co-expressed genes (300):
ZNF674, ZNF766, ZNF829, ZNF788P, ZNF791, ZBTB8A, ZNF713, ZNF382, TRIM72, ZFP82, TRMT10B, TMEM266, ZNF556, ZNF568, ABHD18, ZNF567, MRPS17P1, ZNF566, ZNF284, ZNF70, NEK5, BCAS4, C2orf81, KIF6, GPR155,
ZNF665, DNAAF1, PCDHB1, SAG, ZNF611, RP11-15G8.1, MOBP, SLC60A2, PGBD4, WDR31, IKZF3, ZNF573, ZNF527, TRMT9B, LRTOMT, ARID4B, ZNF268, TCF23, NKAP, OR7D2, SLC28A2, ZNF844, ZNF850, TMEM192, ABHD1,
ZNF554, ACSBG1, MEFV, ZNF793, KCTD19, CFAP92, ZNF234, CTD-2245F17.3, ZNF347, CCNB3P1, ZNF506, FOXL2NB, RP11-44D5.1, ZKSCAN3, ZNF546, ACTR3C, CACNA1A, ETFBKMT, NMNAT1, CTD-2026D20.3, ZNF396, ZNF667, AC016712.1, RNFT2, RAD51D,
CTCFL, PDE4C, ZC3H6, EFCAB11, AMD1P4, DDX25, ZNF44, NQO2, ZNF8, ZNF273, SLC26A8, ZNF20, ZNF557, BNIP3P28, CTD-2521M24.4, C5AR2, MTCO1P25, MTND2P12, ZNF426, LRRC57, MINDY2, ZNF85, CYP20A1, ZFP14, LYPD5,
DYDC1, SPMIP5, PTGIR, THAP6, PURA, RP11-2I17.1, CRPPA, SLC2A11, GEMIN6, CRYBB2P1, ADAM29, FAM227A, ZNF675, TYW5, TRAPPC2, PLA2G4C, SGK3, CACNG8, KIR3DX1, DMAC2L, ANKS4B, NR5A2, ZBTB8B, SLC7A14, SYNPO2L,
GABPB2, P2RX5-TAX1BP3, CA5A, RPP14, CORIN, NIBAN3, E2F3P2, DISP2, ZNF329, ORAI2, SCAI, PHACTR1, MORN3, CPEB3, SPATA17, ERCC4, NSRP1, TLCD2, FAAP24, DLEU1, SLC36A2, ZNF385C, ZNF100, HERC2P5, ABRAXAS1,
LLNLF-187D8.1, AC156455.2, RP13-130D24.1, ABCC9, SLC24A4, DNAAF4, ZNF431, ZNF470, ZNF430, ZNF383, CCR4, ZNF321P, ZNF101, AICDA, ZNF826P, PAAF1, BCL2L14, ZNF660, SLC25A16, ZSCAN5A, ZNF90, HERC2P8, ZNF785, SFXN2, ZNF891,
PPIL6, CCL22, RRP8, RP11-551L14.4, UEVLD, ZG16, TIPE3, PCBD2, CTB-167G5.6, FUT2BP, ZNF320, ZNF835, ACKR2, PLEKHA3, ZNF141, CSF2RA, SCRG1, HYKK, AP4S1, RNF125, TCEANC2, LINC02210, HRH4, MTO1, RP11-804M7.1,
UNGP1, SLC25A53, PSPN, DLEC1, CDC20B, NANOG, CHST6, SREK1, PTGES3L, C5orf63, TSLIG3C, MAN1A2, USHBP1, IDO2, POLR1G, DUSP28, TMEM116, GFOD2, CFAP97D1, HCAR1, ZDHHC15, BEND2, CMB9-22P13.1, HOATZ, RPL32P3,
AC005281.1, NPFFR1, GPALPP1, ZNF200, STAG3L2, PRR19, ZNF283, TRIML2, LRRD1, RP11-111M22.2, COL28A1, DAAM1, FRRS1L, C5AR1, RP11-1016B18.1, SLITRK5, RP11-586D19.1, LIN52, ITFG2, CHIAP2, SPRYD4, SNRNP35, CTC-479C5.12, ATG10, AL354828.1,
ATCAY, NFIA, ZBTB25, ODAPH, ZNF169, AC141586.5, RILPL1, FAM221A, ALG14, ARID3A, RPL21P122, ZNF208, AC004953.1, SVOP, MIXL1, ARL11, AC009967.3, GPR137C, SETDB2, GPR82, TCEANC, ZNF529, IL12RB1, GOLGA6L7, PRR23C,
CENATAC, ZNF774, ZNF90P3, SLC16A10, RP11-307A17.2, TAF8, AC008686.1, AC129778.2, TNIP3, MLANA, MTND4P30, FAM221B, DHODH, ZNF500, TERB1, ZNF257, ZNF677, SNX22, ING5, POU2F1, ZNF66, AC005752.10, DSTYK, ZC3H12D, ZNF563
